# positive regulation of protein catabolic process in the vacuole

Organism: Macaca mulatta
Source: Gene Ontology annotations
Aspect: biological process
Evidence codes: IEA electronic annotation

Any process that activates or increases the frequency, rate or extent of protein catabolic process in the vacuole.

Genes annotated directly (1):
- CD81 (CD81 molecule): involved in, IEA

Further genes annotated to more specific terms (4):
LAPTM5, LDLR, LRP1, MARCHF2

Identifier: GO:1904352
Synonyms: up regulation of protein catabolic process in the vacuole; up-regulation of protein catabolic process in the vacuole; upregulation of protein catabolic process in the vacuole
Parent terms: is a positive regulation of protein catabolic process; is a regulation of protein catabolic process in the vacuole
Regulates: positively regulates protein catabolic process in the vacuole
Child terms with annotated genes: positive regulation of lysosomal protein catabolic process (4)
